SM(d18:0/18:1(9Z))
Homo sapiens, Harmonizome dataset HMDB Metabolites of Enzymes

Link: http://www.hmdb.ca/metabolites/HMDB12089
Set type: metabolite
Association: protein-metabolite associations by manual literature curation
Measurement: association by literature curation

Genes (48):
- B3GALT5 (beta-1,3-galactosyltransferase 5)
- B3GAT1 (beta-1,3-glucuronyltransferase 1)
- B3GNT5 (UDP-GlcNAc:betaGal beta-1,3-N-acetylglucosaminyltransferase 5)
- CD1A (CD1a molecule)
- CD1B (CD1b molecule)
- CD1C (CD1c molecule)
- CD1D (CD1d molecule)
- CD1E (CD1e molecule)
- CPTP (ceramide-1-phosphate transfer protein)
- ENPP7 (ectonucleotide pyrophosphatase/phosphodiesterase 7)
- GBA2 (glucosylceramidase beta 2)
- GBGT1 (globoside alpha-1,3-N-acetylgalactosaminyltransferase 1 (FORS blood group))
- GLTP (glycolipid transfer protein)
- GLTPD2 (glycolipid transfer protein domain containing 2)
- GM2A (ganglioside GM2 activator)
- GPAA1 (glycosylphosphatidylinositol anchor attachment 1)
- LBP (lipopolysaccharide binding protein)
- NPC2 (NPC intracellular cholesterol transporter 2)
- PIGA (phosphatidylinositol glycan anchor biosynthesis class A)
- PIGB (phosphatidylinositol glycan anchor biosynthesis class B)
- PIGC (phosphatidylinositol glycan anchor biosynthesis class C)
- PIGF (phosphatidylinositol glycan anchor biosynthesis class F)
- PIGG (phosphatidylinositol glycan anchor biosynthesis class G (EMM blood group))
- PIGH (phosphatidylinositol glycan anchor biosynthesis class H)
- PIGK (phosphatidylinositol glycan anchor biosynthesis class K)
- PIGL (phosphatidylinositol glycan anchor biosynthesis class L)
- PIGM (phosphatidylinositol glycan anchor biosynthesis class M)
- PIGN (phosphatidylinositol glycan anchor biosynthesis class N)
- PIGO (phosphatidylinositol glycan anchor biosynthesis class O)
- PIGP (phosphatidylinositol glycan anchor biosynthesis class P)
- PIGQ (phosphatidylinositol glycan anchor biosynthesis class Q)
- PIGS (phosphatidylinositol glycan anchor biosynthesis class S)
- PIGT (phosphatidylinositol glycan anchor biosynthesis class T)
- PIGU (phosphatidylinositol glycan anchor biosynthesis class U)
- PIGV (phosphatidylinositol glycan anchor biosynthesis class V)
- PIGW (phosphatidylinositol glycan anchor biosynthesis class W)
- PIGX (phosphatidylinositol glycan anchor biosynthesis class X)
- PIGY (phosphatidylinositol glycan anchor biosynthesis class Y)
- PIGZ (phosphatidylinositol glycan anchor biosynthesis class Z (Gwada blood group))
- PLCD3 (phospholipase C delta 3)
- PLEKHA8 (pleckstrin homology domain containing A8)
- PLEKHA8P1 (pleckstrin homology domain containing A8 pseudogene 1)
- PSAP (prosaposin)
- SAMD8 (sterile alpha motif domain containing 8)
- SMPD1 (sphingomyelin phosphodiesterase 1)
- SMPD2 (sphingomyelin phosphodiesterase 2)
- SMPD3 (sphingomyelin phosphodiesterase 3)
- SMPD4 (sphingomyelin phosphodiesterase 4)
